Organism: Rattus norvegicus
Source: Gene Ontology annotations
Aspect: biological process
Evidence codes: IBA biological aspect of ancestor; IDA direct assay; IEA electronic annotation; IGI genetic interaction; IMP mutant phenotype; ISO sequence orthology; ISS sequence or structural similarity; NAS non-traceable author statement

Genes annotated directly (129):
- Akirin2 (akirin 2): involved in, IDA PMID:18460465
- Ankrd1 (ankyrin repeat domain 1): involved in, IDA PMID:9043061
- Apbb1 (amyloid beta precursor protein binding family B member 1): involved in, IDA (has input Tyms; occurs in fibroblast) PMID:12089154; ISO
- Apbb3 (amyloid beta precursor protein binding family B member 3): involved in, IDA (has input Tyms; occurs in fibroblast) PMID:12089154
- Atf2 (activating transcription factor 2): involved in, IMP PMID:20181929; ISO
- Bhlhe40 (basic helix-loop-helix family, member e40): involved in, IMP PMID:12954728; IBA; ISO
- Bmp2 (bone morphogenetic protein 2): acts upstream of, ISO | acts upstream of or within, ISO | involved in, ISO
- Btg2 (BTG anti-proliferation factor 2): acts upstream of or within, IDA PMID:20020054
- Cbx2 (chromobox 2): acts upstream of or within, ISO | involved in, IBA; IEA; ISO
- Cbx4 (chromobox 4): acts upstream of or within, ISO | involved in, IBA; IEA; ISO
- Cebpa (CCAAT/enhancer binding protein alpha): involved in, IDA PMID:8657121
- Cebpb (CCAAT/enhancer binding protein beta): involved in, IDA PMID:15308669
- Chd4 (chromodomain helicase DNA binding protein 4): involved in, IMP PMID:18456662
- Ciita (class II, major histocompatibility complex, transactivator): involved in, IDA PMID:11071855; ISO
- Cops2 (COP9 signalosome subunit 2): involved in, IDA PMID:12522100; IDA PMID:12524175
- Daxx (death-domain associated protein): involved in, IDA PMID:15350595; IMP PMID:17289031; IDA PMID:19308989
- Ddit3 (DNA-damage inducible transcript 3): acts upstream of or within, ISO | involved in, IDA PMID:8657121; IBA; ISO
- Dmap1 (DNA methyltransferase 1-associated protein 1): acts upstream of or within, ISO | involved in, IBA; IEA; ISO
- Drd3 (dopamine receptor D3): involved in, IDA PMID:16902178
- Dusp15 (dual specificity phosphatase 15): involved in, IMP PMID:27891578
- Eed (embryonic ectoderm development): acts upstream of or within, ISO | involved in, IDA PMID:23354331; IBA; IEA; ISO
- Epas1 (endothelial PAS domain protein 1): involved in, IMP PMID:20496369
- Esr2 (estrogen receptor 2): involved in, IDA PMID:9600083; ISO
- Ezh2 (enhancer of zeste 2 polycomb repressive complex 2 subunit): acts upstream of or within, ISO | involved in, IMP PMID:23932971; IEA; ISO
- Fhl2 (four and a half LIM domains 2): involved in, ISS; IBA; ISO
- Flcn (folliculin): involved in, ISS; IBA; IEA; ISO
- Foxa1 (forkhead box A1): acts upstream of or within, IGI with UniProtKB:O14956 PMID:17220277; ISO
- Foxa2 (forkhead box A2): involved in, IDA PMID:12642491; ISO
- Gata1 (GATA binding protein 1): acts upstream of or within, ISO | involved in, ISS; IBA; IEA; ISO
- Gstp1 (glutathione S-transferase pi 1): acts upstream of, ISO
- Hbp1 (HMG-box transcription factor 1): involved in, IDA (has input NCBI_Gene:653361) PMID:15024088
- Hcfc1 (host cell factor C1): involved in, IMP PMID:21909281; IEA
- Hcfc2 (host cell factor C2): involved in, IMP PMID:21909281; IEA
- Hdgf (heparin binding growth factor): involved in, IDA PMID:19162039; IEA; ISO
- Hes1 (hes family bHLH transcription factor 1): acts upstream of or within, ISO | involved in, IMP PMID:11486045; IMP PMID:19670267; IDA PMID:8649374; IBA; 2 more
- Hes2 (hes family bHLH transcription factor 2): involved in, IDA PMID:8354270; IBA
- Hes5 (hes family bHLH transcription factor 5): acts upstream of or within, IDA PMID:17006542; ISO | involved in, IDA PMID:12032823; IBA
- Hexim1 (HEXIM P-TEFb complex subunit 1): involved in, IEA; IBA; ISO
- Hey2 (hes-related family bHLH transcription factor with YRPW motif 2): acts upstream of or within, ISO | involved in, IDA (part of negative regulation of cardiac vascular smooth muscle cell differentiation) PMID:16151017; IBA; IEA; ISO
- Hhex (hematopoietically expressed homeobox): acts upstream of or within, ISO | involved in, IDA PMID:15016828; IEA; ISO
- Hif1a (hypoxia inducible factor 1 subunit alpha): involved in, IMP PMID:20496369
- Hif1an (hypoxia inducible factor 1 subunit alpha inhibitor): acts upstream of, ISO
- Hmga2 (high mobility group AT-hook 2): involved in, IDA PMID:11390395; ISS; IEA; ISO
- Hnf1a (HNF1 homeobox A): involved in, IDA PMID:7937157
- Hnrnpk (heterogeneous nuclear ribonucleoprotein K): involved in, IMP PMID:16837467
- Id1 (inhibitor of DNA binding 1): acts upstream of or within, ISO | involved in, IMP PMID:23831032; IEA; IBA; ISO
- Id2 (inhibitor of DNA binding 2): acts upstream of or within, ISO | involved in, IDA PMID:11706002; IDA PMID:14761970; IEA; IBA; 1 more
- Id3 (inhibitor of DNA binding 3): acts upstream of or within, ISO | involved in, IEA; IBA
- Id4 (inhibitor of DNA binding 4): acts upstream of or within, ISO | involved in, IEA; IBA; ISO
- Ifng (interferon gamma): involved in, IDA PMID:20624457
- Ift172 (intraflagellar transport 172): involved in, IMP PMID:10788441
- Ighmbp2 (immunoglobulin mu DNA binding protein 2): acts upstream of or within, ISO | involved in, IDA PMID:15358184
- Il1b (interleukin 1 beta): involved in, IDA PMID:23219998
- Irf2bpl (interferon regulatory factor 2 binding protein-like): involved in, ISO; ISS PMID:17627301
- Irx4 (iroquois homeobox 4): involved in, IDA PMID:18815185
- Jdp2 (Jun dimerization protein 2): acts upstream of or within, ISO | involved in, IDA PMID:9154808; ISO
- LOC134479587 (polycomb group RING finger protein 2-like): involved in, IBA; IEA
- Lyar (Ly1 antibody reactive): involved in, ISS; IBA; ISO
- Macroh2a1 (macroH2A.1 histone): acts upstream of or within, ISO | involved in, IBA; IEA; ISO
- Map2k5 (mitogen activated protein kinase kinase 5): involved in, IMP (has input UniProtKB:Q9Y5W3; has input UniProtKB:O43474; has input UniProtKB:P29474) PMID:20551324
- Mapk10 (mitogen activated protein kinase 10): involved in, IDA (has input Prkn) PMID:21113145
- Mapk15 (mitogen-activated protein kinase 15): involved in, IMP PMID:12917323
- Mbd2 (methyl-CpG binding domain protein 2): acts upstream of or within, ISO | involved in, IBA; IEA; ISO
- Mecp2 (methyl CpG binding protein 2): acts upstream of or within, ISO | involved in, IMP PMID:24636259; IDA PMID:9038338; IEA; IBA; 1 more
- Men1 (menin 1): acts upstream of or within, ISO | involved in, IMP PMID:22120711; ISO
- Met (MET proto-oncogene, receptor tyrosine kinase): involved in, IMP PMID:17427161
- Mir21 (microRNA 21): involved in, IDA PMID:30680008
- Mlip (muscular LMNA-interacting protein): acts upstream of or within, ISO | involved in, ISS
- Mnx1 (motor neuron and pancreas homeobox 1): involved in, IDA PMID:18539116; ISO
- Myc (MYC proto-oncogene, bHLH transcription factor): acts upstream of or within, ISO | involved in, IMP (has input Fth1) PMID:9924025; ISO
- N4bp2l2 (NEDD4 binding protein 2-like 2): involved in, ISS; IBA; ISO
- Nanog (Nanog homeobox): acts upstream of or within, ISO | involved in, IDA PMID:23924954
- Ncor2 (nuclear receptor co-repressor 2): acts upstream of or within, ISO | involved in, IBA; IEA; ISO
- Nelfe (negative elongation factor complex member E): involved in, IMP PMID:20097260
- Nfx1 (nuclear transcription factor, X-box binding 1): acts upstream of or within, ISO | involved in, IBA; IEA; ISO
- Nkx2-5 (NK2 homeobox 5): acts upstream of or within, ISO | involved in, IDA PMID:19395679; ISO
- Nkx6-1 (NK6 homeobox 1): involved in, IDA (has input Gcg) PMID:15883383
- Nr0b2 (nuclear receptor subfamily 0, group B, member 2): involved in, IMP PMID:15860571; IBA
- Nr1h4 (nuclear receptor subfamily 1, group H, member 4): involved in, IMP PMID:15860571; IBA; ISO
- Nr2f1 (nuclear receptor subfamily 2, group F, member 1): acts upstream of or within, ISO | involved in, IBA; IEA; ISO
- Nr2f2 (nuclear receptor subfamily 2, group F, member 2): acts upstream of or within, ISO | involved in, IBA; IEA; ISO
- Nr2f6 (nuclear receptor subfamily 2, group F, member 6): involved in, IDA PMID:9343308; IBA; IEA; ISO
- Per1 (period circadian regulator 1): acts upstream of or within, ISO | involved in, ISS; IBA; ISO
- Per2 (period circadian regulator 2): acts upstream of or within, ISO | involved in, IDA PMID:12397359; IDA PMID:14672706; IDA PMID:15147242; IBA; 1 more
- Per3 (period circadian regulator 3): acts upstream of or within, ISO | involved in, ISS; IBA; ISO
- Pou1f1 (POU class 1 homeobox 1): acts upstream of or within, IGI with Pou1f1 PMID:16030140; IGI with UniProtKB:Q60974 PMID:16030140 | involved in, IDA PMID:17021049
- Pou3f1 (POU class 3 homeobox 1): involved in, IDA (has input Mpz) PMID:1705013
- Pou3f3 (POU class 3 homeobox 3): acts upstream of or within, IGI with Sox11 PMID:9632656
- Prrx1 (paired related homeobox 1): involved in, IDA PMID:8749718; IEA; ISO
- Purb (purine rich element binding protein B): acts upstream of or within, ISO | involved in, IDA (has input UniProtKB:Q02566; occurs in cardiac muscle cell) PMID:12933792; ISO
- Rbm10 (RNA binding motif protein 10): acts upstream of or within, ISO | involved in, IMP PMID:19508861
- Rest (RE1-silencing transcription factor): involved in, IMP PMID:22960932; NAS PMID:9454838; ISO
- Rfc1 (replication factor C subunit 1): involved in, IDA PMID:9677428
- S100a1 (S100 calcium binding protein A1): involved in, IMP PMID:12619862
- Sik1 (salt-inducible kinase 1): involved in, IMP PMID:12530631
- Sin3a (SIN3 transcription regulator family member A): acts upstream of or within, ISO | involved in, IBA; IEA; ISO
- Ski (Ski proto-oncogene): acts upstream of or within, ISO | involved in, IBA; IEA; ISO
- Skor2 (SKI family transcriptional corepressor 2): acts upstream of or within, ISO | involved in, IBA; IEA; ISO
- Smad3 (SMAD family member 3): acts upstream of or within, ISO | involved in, IMP PMID:16205635; IEA; ISO
- Snai2 (snail family transcriptional repressor 2): acts upstream of or within, ISO | involved in, IMP PMID:16153441; IEA; ISO
- Sox11 (SRY-box transcription factor 11): involved in, ISS; IBA; IEA; ISO
- Sox9 (SRY-box transcription factor 9): acts upstream of or within, ISO | involved in, IBA; IEA; ISO
- St18 (ST18 C2H2C-type zinc finger transcription factor): involved in, IMP PMID:9478997
- Tbx3 (T-box transcription factor 3): acts upstream of or within, IMP PMID:18285513 | involved in, IEA; ISO
- Tcf7l2 (transcription factor 7 like 2): acts upstream of or within, ISO | involved in, IMP PMID:21901280; IEA; ISO
- Tdg (thymine-DNA glycosylase): acts upstream of or within, ISO | involved in, IDA PMID:11438542; IMP PMID:18945672
- Tenm2 (teneurin transmembrane protein 2): involved in, ISS
- Tfap2a (transcription factor AP-2 alpha): involved in, ISS (has input UniProtKB:P01106); ISS; ISO
- Usp2 (ubiquitin specific peptidase 2): involved in, ISS; IBA; IEA; ISO
- Usp3 (ubiquitin specific peptidase 3): involved in, IDA PMID:16279867
- Uxt (ubiquitously-expressed, prefoldin-like chaperone): involved in, IEA; ISS; ISO
- Vhl (von Hippel-Lindau tumor suppressor): involved in, IMP PMID:11912140; ISO
- Wfs1 (wolframin ER transmembrane glycoprotein): involved in, IMP (has input Hspa5; has input Dnajc3) PMID:20160352; IEA; ISO
- Wt1 (WT1 transcription factor): acts upstream of, ISO | acts upstream of or within, ISO
- Xpo1 (exportin 1): involved in, IMP PMID:11689633
- Ybx1 (Y box binding protein 1): acts upstream of or within, ISO | involved in, IDA PMID:12835324; ISO
- Ybx3 (Y box binding protein 3): involved in, IMP PMID:8029009; ISO
- Yy1 (YY1 transcription factor): acts upstream of or within, ISO | involved in, IMP PMID:24469401; ISO
- Zbtb10 (zinc finger and BTB domain containing 10): involved in, IMP PMID:10075714; IBA
- Zbtb18 (zinc finger and BTB domain containing 18): acts upstream of or within, ISO | involved in, ISS; IEA; ISO
- Zeb1 (zinc finger E-box binding homeobox 1): acts upstream of or within, ISO | involved in, IDA PMID:11476947; IEA; ISO
- Zfp148 (zinc finger protein 148): involved in, IDA PMID:8943318; ISO
- Zfp354a (zinc finger protein 354A): involved in, IMP PMID:8382778; IEA
- Zfp382 (zinc finger protein 382): involved in, IDA PMID:11154279
- Zfp386 (zinc finger protein 386 (Kruppel-like)): involved in, IMP PMID:9655926
- Zfpm1 (zinc finger protein, multitype 1): acts upstream of or within, ISO | involved in, IBA; IEA; ISO
- Zfpm2 (zinc finger protein, multitype 2): acts upstream of or within, ISO | involved in, IBA; IEA; ISO
- Zhx2 (zinc fingers and homeoboxes 2): acts upstream of or within, ISO | involved in, ISS; IEA; ISO
- Zhx3 (zinc fingers and homeoboxes 3): involved in, IDA PMID:17056598

Genes annotated directly: acts upstream of or within, ISO | involved in, ISO (63):
Prop1 Ezh1 Nfkb1 Dkk1 Bmi1 Rxra Kdm1a Rb1 Hdac2 Macroh2a2 Foxp4 Atn1 Ctcf Kdm2b Hdac1 Ncor1 Zbed6 Nfic Gli3 Zfp568 Lmo3 Nr6a1 Pou4f1 Mkx Ctbp1
Ovol1 Gli2 Shh Etv3 Lmo1 Tp53 Glis3 Phb1 Twist1 Hoxa7 Jarid2 Satb1 Irf2bp1 Lef1 Thap11 Klf12 Foxp2 Sox15 Nedd4 Prdm5 Foxp3 Vax2 Bmp4 Mxi1 Sox6
Glis1 Zfp84 Pax4 Nr2e1 Msx1 Ctnnb1 Zglp1 Pou5f1 Shox2 Nfkbia Pias4 Foxp1 Bcor

Genes annotated directly: involved in, IEA (37):
- Ascl4 (achaete-scute family bHLH transcription factor 4)
- Creb3l1 (cAMP responsive element binding protein 3-like 1)
- Ermap (erythroblast membrane associated protein (Scianna blood group))
- Foxk1 (forkhead box K1)
- Foxk2 (forkhead box K2)
- Foxo1 (forkhead box O1)
- Foxr1 (forkhead box R1)
- Gatad2a (GATA zinc finger domain containing 2A)
- Gatad2b (GATA zinc finger domain containing 2B)
- Irx6 (iroquois homeobox 6)
- Isx (intestine-specific homeobox)
- LOC102547287 (zinc finger protein 728-like)
- LOC103692755 (polycomb group RING finger protein 2-like)
- LOC134478907 (zinc finger protein 431-like)
- Nfatc3 (nuclear factor of activated T-cells 3)
- Ovol3 (ovo-like zinc finger 3)
- Prox2 (prospero homeobox 2)
- Samd7 (sterile alpha motif domain containing 7)
- Sp3 (Sp3 transcription factor)
- Tfap2c (transcription factor AP-2 gamma)
- Zc3h6 (zinc finger CCCH type containing 6)
- Zfp1007l2 (zinc finger protein 1007 like 2)
- Zfp120l2 (zinc finger protein 120 like 2)
- Zfp189 (zinc finger protein 189)
- Zfp27 (zinc finger protein 27)
- Zfp347 (zinc finger protein 347)
- Zfp354c (zinc finger protein 354C)
- Zfp431l10 (zinc finger protein 431 like 10)
- Zfp512b (zinc finger protein 512B)
- Zfp667 (zinc finger protein 667)
- Zfp691 (zinc finger protein 691)
- Zfp709l2 (zinc finger protein 709 like 2)
- Zfp800 (zinc finger protein 800)
- Zfp9 (zinc finger protein 9)
- Zfp939 (zinc finger protein 939)
- Zfp950l2 (zinc finger protein 950 like 2)
- Znf624l (zinc finger protein 624 like)

Genes annotated directly: acts upstream of or within, ISO (175):
Scrt2, Fam220a, Cdkn1c, Pax5, Tagln3, Kdm5a, Rbl1, Pax3, Egr1, Hoxb3, Eid1, Srebf1, Hbe1, Commd6, Ehmt2, Smo, Ins2, Nkx6-2, Ptgs2os, Tsc22d3, Sox2, Prdm13, Ajuba, Mir7-2, Arid1a,
Trim28, Cdk2, Pax2, Tp63, Hnf1b, Hoxa2, Foxg1, Lpin1, Gabpa, Mlxipl, Sry3b2, Mael, Ccne1, Scgb1a1, Nsd2, Zfp496, Irf2bp2, Sim2, Dnajb5, Fezf2, Ppard, Mir7-1, Ifi27, Suv39h1, Ppp1r13l,
Foxl2, Cul3, Znhit1, Rfx5, Ehmt1, Barx2, Fgfr3, Alx1, Cdk6, Cc2d1b, Ankrd2, Rybp, Hopx, Hnrnpab, Cela1, Smarcc2, Cirsr, Smarca4, Dlx2, Wdtc1, Dnajc17, Trim29, Txn1, Dnmt1, Bcl6b,
Wwtr1, Gata3, Hoxb4, Traf7, Sorbs3, Hbg1, Hes7, Cic, Zfp469, Maf, Satb2, Khdrbs1, Setdb1, Kdm5c, Tle1, Olig2, Asxl2, Six1, Bptf, Zfp90, Pcna, Pcbp3, Npas1, Spop, Pkig,
Wnt10b, Nodal, Hbz, Pkia, Nrip2, Samd11, Twist2, Rlim, Klf5, Hnrnpa2b1, Sry, Jazf1, Epc1, Znf8, Pdx1, Fgfr2, Fgf9, Prdm14, Notch3, Ikzf1, Msx3, Nr2e3, Commd1, Tsg101, Notch2,
Nkx2-1, Ahr, Peg3, Ptpn2, Olig3, Txnip, Tal1, Lmcd1, Zbtb20, Rbm15, Cbfa2t2, Cux1, Nrarp, Hmg20a, Cdx4, Nfatc1, Sqstm1, H4f3, Ankrd33, Stat6, Ylpm1, Ncoa2, Prmt6, Suv39h2, Cc2d1a,
Tfcp2l1, Prmt5, Atf7ip, Zfp296, H1f2, Hbe2, Giot1, Hmga1, Sall4, Mepce, Phf21a, Znf354b, H1f4, Foxf1, Hmgn2, Rbbp7, Hdac7, Tcf4, Phf14, Ccnd3, Sarnp, Myocd, Dusp22, Tgfb1, Strap

Genes annotated directly: acts upstream of or within, ISO | involved in, IBA (14):
Thrb, Phf12, Trim27, Atxn1, Rara, Rarb, Mta2, Pias3, Gata2, Helt, Atxn1l, Ndn, Zfp57, Rarg

Genes annotated directly: involved in, ISO (217):
Acvr2b Ahrr Anxa4 App Ar Arid5a Arid5b Atf7 Bach1 Bach2 Batf3 Cbfb Cbx5 Cbx7 Cbx8 Cd36 Cd36l1 Cdkn2a Cebpg Cggbp1 Chd8 Cited2 Cnbp Coq7 Crebbp
Crebrf Crem Cry2 Crym Ctnnd1 Cux2 Cxxc5l1 Dact1 Dcaf1 Deaf1 Dicer1 Dlg1 Dll4 Efna1 Eid2 Elk4 Eng Eno1 Ep300 Erf Esr1 Esrra Esx1 Etv5 Ezr
Fbln5 Fgfr1 Fnip2 Foxc1 Foxc2 Foxj1 Foxm1 Foxq1 Foxs1 Gadd45a Gfi1 Gtf2ird1 H1f5 Hamp Hdac10 Hinfp Hipk2 Hjv Hmbox1 Hmgb1 Hmgb2 Hmgb2l1 Hmgb2l2 Hnrnpu Hoxb8
Hsf1 Igbp1 Il33 Il4 Irf2 Irx2 Jun Kat14 Kat5 Keap1 Klf16 Klf17 Klf8 Ldb1 Lmo4 LOC134486712 Mad2l2 Max Mdfi Mdm4 Med25 Mir101-2 Mir101a Mir128-1 Mir128-2
Mitf Mmp12 Mnt Mospd1 Msc Muc1 Mxd3 Mxd4 Myef2 Mzf1 Nacc2 Nfatc4 Nfe2l1 Nfib Nfil3 Nfix Nkx3-1 Nkx3-2 Nog Notch4 Nr2c1 Nr2c2 Nr3c1 Nr4a2 Nsd1
Nupr2 Pawr Pcgf6 Pitx2 Pla2g10 Pole3 Pou6f1 Ppp1r15a Prdm2 Prdm6 Psen2 Ptch1 Rab24 Raly Rela Ripply3 Rorc Rpl10 Rps14 Sall2 Sap130 Sap30l Sdcbp Sfpq Sfrp4
Sgf29 Sirt1 Smad7 Snw1 Sox1 Sox13 Sp100 Sp2 Src Srebf2 Ssx1 Strn3 Suds3 Sumo1 Supt4h1 Taf1 Taf3 Taf9b Tbx1 Tbx18 Tcerg1 Tcf23 Tcf3 Tcf7 Tfap2b
Tfdp1 Tgif2 Thap1 Thap7 Tle5 Tle6 Tmbim6 Tmprss6 Tnfrsf4 Tnfsf11 Traf6 Trib1 Trim37 Trps1 Trpv1 Ube2i Uri1 Vegfa Wdr5 Wwc1 Wwc3 Xbp1 Ywhaz Zbtb21 Zbtb4
Zbtb5 Zbtb8a Zfhx3 Zfp217 Zfp219 Zfp239 Zfp263 Zfp281 Zfp36 Zfp523 Zfp536 Zfp668 Zfp683 Zfp719 Zfp92 Zkscan3 Zmym5

Genes annotated directly: involved in, IEA; ISO (158):
Ace2, Aebp1, Aebp2, Amot, Apbb2, Arx, Ascl1, Ascl2, Ascl3, Ascl5, Atf3, Bcl11a, Bin1, Bmp6, Calr, Chd3, Cnot1, Cnot2, Cpeb3, Creb1, Ctr9, Dab2, Ddx5, Dlx4, Dmrt1,
Dnaja3, Dnmt3a, Dr1, Dusp26, E2f1, E2f6, E4f1, Edn1, Ednrb, Elane, Elk3, En1, Eomes, Epo, Ets2, Etv6, Fbp1, Ferd3l, Fezf1, Flywch1, Fnip1, Foxo3, Frk, Fst, Fzd6,
Gfi1b, Gps2, Hcls1, Hexim2, Hic1, Hivep1, Hmx1, Hoxb13, Hoxd9, Ikzf5, Irx1, Irx3, Isl1, Jund, Kat2a, Kat2b, Kdm2a, Klf11, Klf2, Klf3, Klf4, Klf7, Lefty1, Lep, Map3k10,
Maz, Mbip, Mcph1, Mdm2, Med13, Mlx, Morc3, Mxd1, Myb, Myoz1, Myoz2, Myt1l, Nck1, Nck2, Neurog3, Nfatc2, Nfe2l3, Nipbl, Nkx6-3, Noc2l, Nop53, Otp, Otud7b, Ovol2, Parp9,
Phf19, Phf6, Prdm12, Prkn, Prnp, Psen1, Ptprc, Ranbp2, Rbpj, Rif1, Rpl23, Rreb1, Rtf1, Runx3, Sdr16c5, Sema4d, Sirt6, Sla2, Smad5, Snai3, Sox18, Sox30, Sp5, Spen, Spi1,
Supt5h, Tada3, Taf7, Tbx15, Tbx21, Tbx22, Tbx6, Tbxt, Tcfl5, Tfec, Tnfsf4, Trib3, Trpv4, Vsx2, Wwc2, Yeats2, Zbtb1, Zbtb16, Zbtb32, Zbtb7b, Zc3h12a, Zc3h8, Zeb2, Zfp13, Zfp133,
Zfp202, Zfp608, Zfp652, Zfp653, Zfp692, Zfp746, Zmynd8, Znf750

Genes annotated directly: involved in, ISS; ISO (32):
- Igf2 (insulin-like growth factor 2)
- Yap1 (Yes1 associated transcriptional regulator)
- Sirt2 (sirtuin 2)
- Ppid (peptidylprolyl isomerase D)
- Plk1 (polo-like kinase 1)
- Cry1 (cryptochrome circadian regulator 1)
- Hspa1a (heat shock protein family A (Hsp70) member 1A)
- Sirt7 (sirtuin 7)
- Pura (purine rich element binding protein A)
- Cav1 (caveolin 1)
- Psmd10 (proteasome 26S subunit, non-ATPase 10)
- Hspa1b (heat shock protein family A (Hsp70) member 1B)
- Tpr (translocated promoter region, nuclear basket protein)
- Pde2a (phosphodiesterase 2A)
- Impact (impact RWD domain protein)
- Pax6 (paired box 6)
- Loxl2 (lysyl oxidase-like 2)
- Zhx1 (zinc fingers and homeoboxes 1)
- E2f8 (E2F transcription factor 8)
- Mef2a (myocyte enhancer factor 2a)
- Tsc22d4 (TSC22 domain family, member 4)
- Uhrf1 (ubiquitin-like with PHD and ring finger domains 1)
- Sars1 (seryl-tRNA synthetase 1)
- Nr4a3 (nuclear receptor subfamily 4, group A, member 3)
- Chd5 (chromodomain helicase DNA binding protein 5)
- Nif3l1 (NGG1 interacting factor 3 like 1)
- Dab2ip (DAB2 interacting protein)
- Runx1 (RUNX family transcription factor 1)
- Amotl2 (angiomotin like 2)
- Foxd3 (forkhead box D3)
- Mtdh (metadherin)
- Cxxc5 (CXXC finger protein 5)

Genes annotated directly: acts upstream of or within, ISO | involved in, IEA; ISO (37):
Hand1, Hdac9, Ctnnbip1, Tgif1, Prox1, Tnf, Gzf1, Scrt1, Snai1, Pou4f2, Foxh1, Drap1, Hdac4, Prdm16, Hesx1, Larp7, Dmbx1, Tbx2, Hsf4, Irf8, Smad4, Ddx20, Spdef, Lcor, Gsc,
Sap30, Suz12, Hdac5, Tbx20, Pcgf2, Dnmt3b, Prdm1, Vax1, Dach1, Cdx2, Sall1, Cbfa2t3

Genes annotated directly: involved in, IBA; IEA; ISO (15):
- Cbx6 (chromobox 6)
- Zfp366 (zinc finger protein 366)
- Dnajb1 (DnaJ heat shock protein family (Hsp40) member B1)
- Ppara (peroxisome proliferator activated receptor alpha)
- Heyl (hes-related family bHLH transcription factor with YRPW motif-like)
- Hes6 (hes family bHLH transcription factor 6)
- Bend3 (BEN domain containing 3)
- Zgpat (zinc finger CCCH-type and G-patch domain containing)
- Zbtb46 (zinc finger and BTB domain containing 46)
- Zbtb14 (zinc finger and BTB domain containing 14)
- Samd1 (sterile alpha motif domain containing 1)
- Wwp2 (WW domain containing E3 ubiquitin protein ligase 2)
- Insm1 (INSM transcriptional repressor 1)
- Pias1 (protein inhibitor of activated STAT, 1)
- Kank2 (KN motif and ankyrin repeat domains 2)

Genes annotated directly: involved in, IBA (69):
Bcorl1 Brms1 Cabin1 Dnajb4 Dnmt3c Gata4 Hic2 Kmt5al1 Ldb2 Lin37 Magea10 Magea13 Magea4 Magea8 Magea9 Mageb1 Mageb10 Mageb11 Mageb11l1 Mageb16 Mageb18 Mageb1l1 Mageb3 Mageb4 Mageb5
Mageb5l1 Mageb6 Mageb7 Magec2l1 Maged1 Maged2 Magee1 Magee2 Mageh1 Magel2 Mbd3 Mbd3l1 Mier1 Mier2 Mta1 Nr1h5 Nr1i2 Nr1i3 Patz1 Pcgf1 Ripply1 Rsl1 Sin3b Skor1 Sox10
Sox14 Sox3 Sox8 Tgif2lx2 Thra Zbtb17 Zbtb24 Zbtb33 Zbtb37 Zbtb45 Zbtb6 Zfp141 Zfp3 Zfp358 Zfp605 Zfp619l1 Zfp658 Zfp688 Zfp865

Genes annotated directly: acts upstream of or within, ISO | involved in, ISS; ISO (8):
- Dlx1 (distal-less homeobox 1)
- Hdac3 (histone deacetylase 3)
- Mef2c (myocyte enhancer factor 2C)
- Msx2 (msh homeobox 2)
- Nkap (NFKB activating protein)
- Rnf2 (ring finger protein 2)
- Tle4 (TLE family member 4, transcriptional corepressor)
- Zbtb7a (zinc finger and BTB domain containing 7A)

Genes annotated directly: acts upstream of or within, ISO | involved in, IBA; ISO (10):
Bcl6, Hes3, Skil, Osr2, Glis2, Nrip1, Kcnip3, Nr0b1, Pparg, Nr1d1

Genes annotated directly: involved in, ISS; IEA; ISO (15):
Smyd2, Parp1, C1qbp, Aurkb, Ccnd1, Atf4, Cdc73, Faslg, Zfp174, Plk3, Med1, Tcf21, Notch1, Paf1, E2f7

Genes annotated directly: involved in, IBA; ISO (14):
Nr1h3, Tbl1xr1, Sox4, Bhlhe41, Tbl1x, Osr1, Nr1h2, Gata6, Lrrfip1, Zbtb2, Vdr, Hey1, Nr1d2, Kmt5a

Genes annotated directly: acts upstream of or within, ISO | involved in, IEA (4):
Hoxc8, Hoxd8, Sufu, Zbtb42

Shown not to apply (1):
- Zfp683 : involved in, ISO

Complexes and other annotated entities (1):
- bZIP transcription factor complex, Cebpa-Ddit3: involved in, IDA PMID:8657121

Further genes annotated to more specific terms (4):
Scaf4 Scaf8 Zfp451 Zfp473

GO term: negative regulation of transcription by RNA polymerase II
Any process that stops, prevents, or reduces the frequency, rate or extent of transcription mediated by RNA polymerase II.
Identifier: GO:0000122
Synonyms: down regulation of transcription from RNA polymerase II promoter; down-regulation of transcription from RNA polymerase II promoter; downregulation of transcription from RNA polymerase II promoter; inhibition of transcription from RNA polymerase II promoter; negative regulation of transcription from Pol II promoter; negative regulation of transcription from RNA polymerase II promoter
Parent terms: is a regulation of transcription by RNA polymerase II; is a negative regulation of DNA-templated transcription
Regulates: negatively regulates transcription by RNA polymerase II
Child terms with annotated genes: negative regulation of transcription initiation by RNA polymerase II (8); negative regulation of termination of RNA polymerase II transcription (2); negative regulation of snRNA transcription by RNA polymerase II (1)
